# positive regulation of apoptotic signaling pathway

Organism: Homo sapiens
Source: Harmonizome dataset GO Biological Process Annotations
Set type: biological process
Association: gene-biological process associations from curated gene annotations
Measurement: association by literature curation

Any process that activates or increases the frequency, rate or extent of apoptotic signaling pathway. (Gene Ontology, GO_2001235)

Genes (168):
RET, BCAP31, GSK3B, BAX, TNFRSF12A, SERINC3, SFPQ, EIF2AK3, INHBB, SKIL, WWOX, SPOP, DAXX, CTNNA1, NF1, NKX3-1, BAK1, GPER1, HRK, PPP1CA, PIAS4, MAGED1, PIDD1, RIPK3, BCL2,
TP73, YWHAQ, DAB2IP, BID, PAK2, AGTR2, S100A8, HYAL2, DEDD2, PML, TGFB2, TP53INP1, BCL2L11, THBS1, RIPK1, CTSC, BAD, SOD1, PLA2G6, CYLD, SRPX, PDCD7, YWHAH, BCL10, COA8,
BNIP3, NACC2, MAPK9, PRKCD, S100A9, BMPR1B, DAPK3, JAK2, AGT, INHBA, NOX1, PLEKHF1, BIK, LCK, ZSWIM2, UBB, PTEN, CIDEB, IL19, PRKRA, PPP3R1, FAM162A, DYNLL2, MOAP1, NGFR,
ING5, CASP8, RPS3, PINK1, DDIT3, DYNLL1, BMF, GSN, TP53, PPP2R1A, YWHAE, SIGLEC1, NFATC4, NMT1, CAMK2B, RUNX3, RAD9A, MFF, TP63, PEA15, YWHAG, TFAP4, RBCK1, SFN, DNM1L,
GSK3A, CAV1, YWHAB, MSX1, PYCARD, TFDP1, TNFSF10, BUB1, SIAH1, GSDME, TRAF7, FBH1, TRPS1, PRKN, PPP2R1B, STK3, ATP5IF1, IFNB1, IL20RA, MAL, FADD, MCL1, PLAGL2, PDIA3, PPP3CC,
APAF1, ZNF205, JAK3, SMAD3, ITM2C, INCA1, SFRP1, TPD52L1, NHERF1, LTBR, FAF1, FIS1, G0S2, E2F1, STEAP3, PDCD5, NCK1, CTSH, YWHAZ, MLLT11, PPIF, BCLAF1, PMAIP1, PLAUR, FBXW7,
OSM, TGFBR1, AKT1, STK4, CASP2, MMP9, MAPK8, TRAF2, BCL2L1, RACK1, FAS, EI24, TRIM39, CRADD, HTRA2, SEPTIN4, PSEN2, GZMB

Link: http://amigo.geneontology.org/amigo/term/GO:2001235
